Transcription factor: ZBTB10 (zinc finger and BTB domain containing 10)
Species: Homo sapiens
Database: ChEA3 tissue library, all tissues
Content: genes co-expressed with the factor in samples of this tissue

Co-expressed genes (300):
IQSEC2, CHD1, DMXL1, KMT2C, ARL5B, PHIP, PRPS2, CHD6, NKX3-1, ZNF615, ZNF704, ARID2, IGHV3-48, MIB1, ATOSA, SFPQ, UBR5, IGLV3-19, UBN2, HAPSTR1, MMS22L, MED13, PANK3, FAT3, ARHGAP5,
SLC25A36, ZNF462, CHD7, AFF4, SMARCAD1, ZDBF2, RSRC2, MYEF2, ZNF621, RANBP2, ASPM, NF1, SYNE2, ARFGEF3, LATS1, DDX6, ACVR2B, TAOK1, TRA2B, RB1CC1, TOR1AIP2, MGA, PCM1, STON1-GTF2A1L, KAT6A,
KDM5B, ZBTB21, PIK3C2A, GOLGB1, FAT4, PUS7L, LRP6, TRIB1, ABCC11, RP11-437B10.1, CLOCK, RANBP17, IL9, CASK, ZNF326, AC240274.1, TFAP2C, KLHL24, ZNF451, BLTP1, ARRDC3, JMJD1C, NUFIP2, RIF1, GUCY1A2,
CENPF, BRAF, RLIM, EPC1, SESN3, TIGD1, RP11-1023L17.1, REV3L, ZMYM2, GAS2L3, HNRNPDL, LCOR, WDFY3, ADNP, FEM1B, BDP1, PLEKHA5, FZD3, SMC2, CCNT1, INTU, PTAR1, MKLN1, NHLRC2, SNCAIP,
MIA3, ORC5, MEX3C, SMAD4, RC3H1, REST, RGPD6, PARD6B, ZBTB37, PDS5A, HLTF, SF3B1, TDRD1, G2E3, AR, SCAF11, PGAP1, ZNF644, TMPO, HELZ, JMY, PAXBP1, DHX40, SMAD5, CLN5,
ADGRL3, AC011043.1, HOMER2, CEP97, CBX1P3, PYGO1, SHPRH, OTX2, MED13L, MSL2, EPB41L5, FSD1L, CCDC14, KIAA1958, RBAK, MIER3, CHD2, KLK2, POGZ, RALGAPA1, SON, AKT3, UBXN7, BCLAF1, TNKS,
PTBP2, KPNA4, PLEKHA8, SP3, ALG10B, QKI, RPL30P14, BAZ2B, NUP58, RPAP2, BAZ1B, FBXO3, SREK1, FEM1C, KMT2A, SYDE2, USF3, BIRC6, RAD21, PON3, TTC6, ERBIN, USP49, KANSL1L, RSPRY1,
USP34, SESTD1, PTPN13, CEP290, SIRT1, RGPD5, ENAH, KIF1B, STEAP2, YTHDC2, KDM3A, ZMYM4, RBM12B, ALMS1, ZNF24, KIAA1549, SACS, CASD1, SNX13, FRYL, DICER1, TRPM8, WEE1, DYRK1A, EPHA3,
FSIP2, ZNF460, MYSM1, CFAP69, EPM2AIP1, LIFR, NBPF1, ZNF626, RAB21, CEP95, TOP2B, HECTD1, ZNF124, SPDYA, ELF2, RTKN2, BBX, FAR2P2, SIM2, TIAL1, PPP6R3, PIK3CA, NSD3, N4BP2L2, CPLANE1,
NSD1, BANP, USP47, ADNP2, CREB1, DYRK2, TBC1D12, CHORDC1, EXOC5, SPAG9, AGO3, MPDZ, SRSF3, DYNC2H1, ZYG11B, TULP4, MED17, RC3H2, ARL13A, SECISBP2L, STOX2, SHROOM3, ZNF260, ZNF772, AFDN,
NKTR, DST, ZSWIM6, RLF, STX8P1, ZBED6, ZDHHC21, ZNF121, SGO2, SOX5, CCNT2, ZNF518B, EP300, MACF1, RBM25, KIF21A, RALGAPA2, SLC5A3, CHRNA2, KLHL15, MDM4, BLOC1S6, PPM1A, RICTOR, FOXA1,
KLK4, POTEI, ZBTB41, TIA1, MYO9A, POU2F1, TEX9, FBXO21, SKIDA1, ODF2L, HNRNPU, SMAD2, ZBTB33, CEP83, ZDHHC17, ACP3, NBEA, SOCS7, RPS3P2, HERC1, FRS2, CADPS, ZNF519, RSF1, LPP
